# Diminished deep tendon reflex

Organism: Homo sapiens
Source: Human Phenotype Ontology gene annotations
Further genes annotated only to more specific terms: 468

A reduction (hyporeflexia) or complete absence (areflexia) of the involuntary muscle contraction normally elicited by a reflex stimulus, such as tapping a deep tendon.

Genes with this phenotype in their diseases (174):
- DARS2: Leukoencephalopathy with brain stem and spinal cord involvement-high lactate syndrome (ORPHA:137898, occasional)
- HSPB1: Autosomal dominant Charcot-Marie-Tooth disease type 2F (ORPHA:99940, very frequent)
- GABRB2: Non-specific early-onset epileptic encephalopathy (ORPHA:442835, occasional)
- PIGY: Hyperphosphatasia-intellectual disability syndrome (ORPHA:247262, occasional)
- FHL1: X-linked Emery-Dreifuss muscular dystrophy (ORPHA:98863, very frequent)
- KCNC2: Non-specific early-onset epileptic encephalopathy (ORPHA:442835, occasional)
- RAB3GAP2: Martsolf syndrome 1 (OMIM:212720, 1/1)
- ERCC1: COFS syndrome (ORPHA:1466, frequent)
- LGI4: Hypomyelination neuropathy-arthrogryposis syndrome (ORPHA:2680, very frequent)
- MARS1: trichothiodystrophy 9, nonphotosensitive (OMIM:619692, 1/1)
- TRAK1: Non-specific early-onset epileptic encephalopathy (ORPHA:442835, occasional)
- ACTA1 (actin alpha 1, skeletal muscle): Scapulohumeroperoneal Myopathy (OMIM:616852); Congenital fiber-type disproportion myopathy (ORPHA:2020, frequent)
- MORC2: Autosomal dominant Charcot-Marie-Tooth disease type 2Z (ORPHA:466768, very frequent)
- DDC: Aromatic L-amino acid decarboxylase deficiency (ORPHA:35708, occasional)
- PRNP: Gerstmann-Straussler-Scheinker syndrome (ORPHA:356, frequent)
- PEX6: Zellweger syndrome (ORPHA:912, very frequent)
- SETX: spinocerebellar ataxia, autosomal recessive, with axonal neuropathy 2 (OMIM:606002, 18/18)
- DALRD3: Non-specific early-onset epileptic encephalopathy (ORPHA:442835, occasional)
- POMT1: Congenital muscular dystrophy with intellectual disability (ORPHA:370968, occasional)
- FOXG1: Non-specific early-onset epileptic encephalopathy (ORPHA:442835, occasional)
- ACTL6B: Non-specific early-onset epileptic encephalopathy (ORPHA:442835, occasional)
- SCN1A: Non-specific early-onset epileptic encephalopathy (ORPHA:442835, occasional)
- PEX16: Zellweger syndrome (ORPHA:912, very frequent)
- SCN4A: Hyperkalemic periodic paralysis (ORPHA:682, very frequent); Hypokalemic periodic paralysis (ORPHA:681, frequent)
- SYNJ1: Non-specific early-onset epileptic encephalopathy (ORPHA:442835, occasional)
- SLC38A3: Non-specific early-onset epileptic encephalopathy (ORPHA:442835, occasional)
- KCNB1: Non-specific early-onset epileptic encephalopathy (ORPHA:442835, occasional)
- TMEM43 (transmembrane protein 43): Autosomal dominant Emery-Dreifuss muscular dystrophy (ORPHA:98853, very frequent)
- GABBR2 (gamma-aminobutyric acid type B receptor subunit 2): Non-specific early-onset epileptic encephalopathy (ORPHA:442835, occasional)
- KRAS: Linear nevus sebaceus syndrome (ORPHA:2612, very frequent)
- PIGV: Hyperphosphatasia-intellectual disability syndrome (ORPHA:247262, occasional)
- GABRA5: Non-specific early-onset epileptic encephalopathy (ORPHA:442835, occasional)
- PITX3 (paired like homeodomain 3): cataract 11 multiple types (OMIM:610623)
- PSMB8: proteasome-associated autoinflammatory syndrome 1 (OMIM:256040, 1/12)
- SYNE1: Autosomal recessive ataxia, Beauce type (ORPHA:88644, frequent); Autosomal dominant Emery-Dreifuss muscular dystrophy (ORPHA:98853, very frequent)
- SZT2: Non-specific early-onset epileptic encephalopathy (ORPHA:442835, occasional)
- AARS1: Non-specific early-onset epileptic encephalopathy (ORPHA:442835, occasional)
- RRM2B: Kearns-Sayre syndrome (ORPHA:480, frequent)
- ERCC4 (ERCC excision repair 4, endonuclease catalytic subunit): Xeroderma pigmentosum (ORPHA:910, occasional)
- PGAP3: Hyperphosphatasia-intellectual disability syndrome (ORPHA:247262, occasional)
- KCNH5: Non-specific early-onset epileptic encephalopathy (ORPHA:442835, occasional)
- POMT2: Congenital muscular dystrophy with intellectual disability (ORPHA:370968, occasional)
- CNKSR2: Non-specific early-onset epileptic encephalopathy (ORPHA:442835, occasional)
- MT-ATP8 (mitochondrially encoded ATP synthase 8): Kearns-Sayre syndrome (ORPHA:480, frequent)
- PEX1: Zellweger syndrome (ORPHA:912, very frequent)
- TRIM37: Mulibrey nanism (ORPHA:2576, very frequent)
- ATM: ataxia telangiectasia (OMIM:208900)
- DBH: Dopamine beta-hydroxylase deficiency (ORPHA:230, frequent)
- HNRNPK: Neurodevelopmental disorder-craniofacial dysmorphism-cardiac defect-skeletal anomalies syndrome due to a point mutation (ORPHA:453504, occasional); Neurodevelopmental disorder-craniofacial dysmorphism-cardiac defect-skeletal anomalies syndrome due to 9q21.3 microdeletion (ORPHA:352665, occasional)
- FUZ: Caudal regression syndrome (ORPHA:3027, frequent)
- TUBA4A: congenital myopathy 26 (OMIM:621225, 2/2)
- SLC13A5: Non-specific early-onset epileptic encephalopathy (ORPHA:442835, occasional)
- TPM3: Cap myopathy (ORPHA:171881, frequent); Congenital fiber-type disproportion myopathy (ORPHA:2020, frequent)
- NTRK2: Non-specific early-onset epileptic encephalopathy (ORPHA:442835, occasional)
- NRAS (NRAS proto-oncogene, GTPase): Linear nevus sebaceus syndrome (ORPHA:2612, very frequent)
- LRP12: amyotrophic lateral sclerosis type 28 (OMIM:620452, 5/10)
- XPA: Xeroderma pigmentosum (ORPHA:910, occasional)
- PIGO: Hyperphosphatasia-intellectual disability syndrome (ORPHA:247262, occasional)
- HCN1 (hyperpolarization activated cyclic nucleotide gated potassium channel 1): Non-specific early-onset epileptic encephalopathy (ORPHA:442835, occasional)
- FBXO28 (F-box protein 28): Non-specific early-onset epileptic encephalopathy (ORPHA:442835, occasional)
- PEX19: Zellweger syndrome (ORPHA:912, very frequent)
- STAC3: Native American myopathy (ORPHA:168572, occasional)
- SELENON: Congenital fiber-type disproportion myopathy (ORPHA:2020, frequent)
- APOB: familial hypobetalipoproteinemia 1 (OMIM:615558)
- ITGA7: Congenital fiber-type disproportion myopathy (ORPHA:2020, frequent)
- YWHAG: Non-specific early-onset epileptic encephalopathy (ORPHA:442835, occasional)
- PEX14: Zellweger syndrome (ORPHA:912, very frequent)
- MFN2: Multiple symmetric lipomatosis (ORPHA:2398, frequent)
- GFER: Congenital cataract-progressive muscular hypotonia-hearing loss-developmental delay syndrome (ORPHA:330054, frequent)
- GABRA2: Non-specific early-onset epileptic encephalopathy (ORPHA:442835, occasional)
- PGAP2: Hyperphosphatasia-intellectual disability syndrome (ORPHA:247262, occasional)
- ERCC3: Xeroderma pigmentosum (ORPHA:910, occasional)
- DNM1: Non-specific early-onset epileptic encephalopathy (ORPHA:442835, occasional)
- TAF1: intellectual developmental disorder, X-linked, syndromic 33 (OMIM:300966, 3/5)
- PEX13: Zellweger syndrome (ORPHA:912, very frequent)
- ATP6V1A: Non-specific early-onset epileptic encephalopathy (ORPHA:442835, occasional)
- HRAS: Linear nevus sebaceus syndrome (ORPHA:2612, very frequent)
- OBSCN: Genetic recurrent myoglobinuria (ORPHA:99845, frequent)
- CLTC: Non-specific early-onset epileptic encephalopathy (ORPHA:442835, occasional)
- AP3B2: Non-specific early-onset epileptic encephalopathy (ORPHA:442835, occasional)
- MED25: Basel-Vanagaite-Smirin-Yosef syndrome (ORPHA:464738, occasional)
- CACNA1S: Hypokalemic periodic paralysis (ORPHA:681, frequent)
- PPP3CA: Non-specific early-onset epileptic encephalopathy (ORPHA:442835, occasional)
- DPM3: DPM3-CDG (ORPHA:263494, frequent)
- NUS1 (NUS1 dehydrodolichyl diphosphate synthase subunit): Non-specific early-onset epileptic encephalopathy (ORPHA:442835, occasional)
- ABCB7: X-linked sideroblastic anemia with ataxia (OMIM:301310, 3/3)
- GRIN2D: Non-specific early-onset epileptic encephalopathy (ORPHA:442835, occasional)
- DEPDC5: Non-specific early-onset epileptic encephalopathy (ORPHA:442835, occasional)
- KCNE3 (potassium voltage-gated channel subfamily E regulatory subunit 3): Hypokalemic periodic paralysis (ORPHA:681, frequent)
- ADCY6: Hypomyelination neuropathy-arthrogryposis syndrome (ORPHA:2680, very frequent)
- MYL2: Congenital fiber-type disproportion myopathy (ORPHA:2020, frequent)
- SIM1: SIM1-related Prader-Willi-like syndrome (ORPHA:398079, frequent)
- FKBP10: Kuskokwim syndrome (ORPHA:1149, occasional)
- GBE1: glycogen storage disease due to glycogen branching enzyme deficiency (OMIM:232500)
- CYFIP2: Non-specific early-onset epileptic encephalopathy (ORPHA:442835, occasional)
- FKRP: Congenital muscular dystrophy with intellectual disability (ORPHA:370968, occasional)
- GMPPB (GDP-mannose pyrophosphorylase B): Congenital muscular dystrophy with intellectual disability (ORPHA:370968, occasional)
- UBA5: Non-specific early-onset epileptic encephalopathy (ORPHA:442835, occasional)
- PLOD1: Kyphoscoliotic Ehlers-Danlos syndrome due to lysyl hydroxylase 1 deficiency (ORPHA:1900, occasional)
- MAP3K20: Congenital fiber-type disproportion myopathy (ORPHA:2020, frequent)
- KCNA2: Non-specific early-onset epileptic encephalopathy (ORPHA:442835, occasional)
- ATP1A3: Non-specific early-onset epileptic encephalopathy (ORPHA:442835, occasional)
- ERCC6: COFS syndrome (ORPHA:1466, frequent)
- MRE11: ataxia-telangiectasia-like disorder 1 (OMIM:604391, 1/2); Ataxia-telangiectasia-like disorder (ORPHA:251347, frequent)
- PARS2: Non-specific early-onset epileptic encephalopathy (ORPHA:442835, occasional)
- DHDDS: Non-specific early-onset epileptic encephalopathy (ORPHA:442835, occasional)
- TWNK: Infantile-onset spinocerebellar ataxia (ORPHA:1186, very frequent)
- MT-CO3: Genetic recurrent myoglobinuria (ORPHA:99845, frequent)
- VCP: Autosomal dominant Charcot-Marie-Tooth disease type 2Y (ORPHA:435387, occasional)
- CACNA1A (calcium voltage-gated channel subunit alpha1 A): Non-specific early-onset epileptic encephalopathy (ORPHA:442835, occasional)
- PDHB: Pyruvate dehydrogenase E1-beta deficiency (ORPHA:255138, occasional)
- DDB2: Xeroderma pigmentosum (ORPHA:910, occasional)
- DYSF: Dysferlin-related limb-girdle muscular dystrophy R2 (ORPHA:268, occasional)
- ADSS1 (adenylosuccinate synthase 1): Adenylosuccinate synthetase-like 1-related distal myopathy (ORPHA:482601, frequent)
- FXN: Friedreich ataxia 2 (OMIM:601992)
- CNTNAP2: cortical dysplasia-focal epilepsy syndrome (OMIM:610042)
- SYNGAP1: Non-specific early-onset epileptic encephalopathy (ORPHA:442835, occasional)
- HACD1 (3-hydroxyacyl-CoA dehydratase 1): Congenital fiber-type disproportion myopathy (ORPHA:2020, frequent)
- LMNA: Autosomal dominant Emery-Dreifuss muscular dystrophy (ORPHA:98853, very frequent)
- CDK19: Non-specific early-onset epileptic encephalopathy (ORPHA:442835, occasional)
- HEXB: Sandhoff disease, adult form (ORPHA:309169, occasional)
- UFSP2: Non-specific early-onset epileptic encephalopathy (ORPHA:442835, occasional)
- PEX5: Zellweger syndrome (ORPHA:912, very frequent)
- MDGA2: Non-specific early-onset epileptic encephalopathy (ORPHA:442835, occasional)
- SLC1A2: Non-specific early-onset epileptic encephalopathy (ORPHA:442835, occasional)
- MYORG: basal ganglia calcification, idiopathic, 7, autosomal recessive (OMIM:618317, 1/1)
- CNTNAP1: Hypomyelination neuropathy-arthrogryposis syndrome (ORPHA:2680, very frequent)
- VPS13A: Choreoacanthocytosis (ORPHA:2388, frequent)
- DNASE1L3: Hypocomplementemic urticarial vasculitis (ORPHA:36412, occasional)
- CACNA2D1: Non-specific early-onset epileptic encephalopathy (ORPHA:442835, occasional)
- GDAP1: Autosomal recessive Charcot-Marie-Tooth disease with hoarseness (ORPHA:101097, frequent)
- ATP1A2: Non-specific early-onset epileptic encephalopathy (ORPHA:442835, occasional)
- PEX12: Zellweger syndrome (ORPHA:912, very frequent)
- PEX10: Zellweger syndrome (ORPHA:912, very frequent)
- EMD: X-linked Emery-Dreifuss muscular dystrophy (ORPHA:98863, very frequent)
- PACS2: Non-specific early-onset epileptic encephalopathy (ORPHA:442835, occasional)
- LPIN1: Genetic recurrent myoglobinuria (ORPHA:99845, frequent)
- PEX3: Zellweger syndrome (ORPHA:912, very frequent)
- MT-TL1 (mitochondrially encoded tRNA leucine 1 (UUA/G)): Kearns-Sayre syndrome (ORPHA:480, frequent)
- SCN8A: Non-specific early-onset epileptic encephalopathy (ORPHA:442835, occasional)
- CELF2: Non-specific early-onset epileptic encephalopathy (ORPHA:442835, occasional)
- GABRG2: Non-specific early-onset epileptic encephalopathy (ORPHA:442835, occasional)
- DOCK3: neurodevelopmental disorder with impaired intellectual development, hypotonia, and ataxia (OMIM:618292, 1/2)
- TBCK: TBCK-related encephalopathy-severe hypotonia-craniofacial dysmorphism syndrome (ORPHA:488632, frequent)
- PEX11B: Zellweger syndrome (ORPHA:912, very frequent)
- LARGE1 (LARGE xylosyl- and glucuronyltransferase 1): Congenital muscular dystrophy with intellectual disability (ORPHA:370968, occasional)
- EEF1A2: Non-specific early-onset epileptic encephalopathy (ORPHA:442835, occasional)
- TPM2: Cap myopathy (ORPHA:171881, frequent); Congenital fiber-type disproportion myopathy (ORPHA:2020, frequent)
- HMGCR: muscular dystrophy, limb-girdle, autosomal recessive 28 (OMIM:620375, 6/6)
- CPT1A: Carnitine palmitoyl transferase 1A deficiency (ORPHA:156, very frequent)
- XPC: Xeroderma pigmentosum (ORPHA:910, occasional)
- SYNE2: Autosomal dominant Emery-Dreifuss muscular dystrophy (ORPHA:98853, very frequent)
- CACNA1B (calcium voltage-gated channel subunit alpha1 B): Non-specific early-onset epileptic encephalopathy (ORPHA:442835, occasional)
- SCN3A: Non-specific early-onset epileptic encephalopathy (ORPHA:442835, occasional)
- MAGEL2: Schaaf-Yang syndrome (ORPHA:398069, frequent)
- ACADM: Medium chain acyl-CoA dehydrogenase deficiency (ORPHA:42, frequent)
- NECAP1: Non-specific early-onset epileptic encephalopathy (ORPHA:442835, occasional)
- DHH: 46,XY gonadal dysgenesis-motor and sensory neuropathy syndrome (ORPHA:168563, very frequent)
- SAR1B: chylomicron retention disease (OMIM:246700)
- HINT1: Autosomal recessive axonal neuropathy with neuromyotonia (ORPHA:324442, frequent)
- MYPN: Cap myopathy (ORPHA:171881, frequent)
- PIGW: Hyperphosphatasia-intellectual disability syndrome (ORPHA:247262, occasional)
- OPA3: Autosomal dominant optic atrophy and cataract (ORPHA:67036, occasional)
- RMRP (RNA component of mitochondrial RNA processing endoribonuclease): Cartilage-hair hypoplasia (ORPHA:175, frequent)
- PIGL: Hyperphosphatasia-intellectual disability syndrome (ORPHA:247262, occasional)
- VANGL1: Caudal regression syndrome (ORPHA:3027, frequent)
- LAMA2: Laminin subunit alpha 2-related congenital muscular dystrophy (ORPHA:258, occasional)
- FZR1: Non-specific early-onset epileptic encephalopathy (ORPHA:442835, occasional)
- FGF12: Non-specific early-onset epileptic encephalopathy (ORPHA:442835, occasional)
- ERCC5: COFS syndrome (ORPHA:1466, frequent); Xeroderma pigmentosum (ORPHA:910, occasional)
- PEX26: Zellweger syndrome (ORPHA:912, very frequent)
- ERCC2 (ERCC excision repair 2, TFIIH core complex helicase subunit): COFS syndrome (ORPHA:1466, frequent); Xeroderma pigmentosum (ORPHA:910, occasional)
- MT-CO1: Genetic recurrent myoglobinuria (ORPHA:99845, frequent)
- PEX2: Zellweger syndrome (ORPHA:912, very frequent)

Identifier: HP:0001315
Synonyms: Absent or decreased deep tendon reflexes; Decreased deep tendon reflexes; Decreased tendon reflexes; Decreased to absent deep tendon reflexes; Decreased/absent deep tendon reflexes; Depressed tendon reflexes
Parent terms: is a Abnormal reflex
Child terms with annotated genes: Hyporeflexia (426); Areflexia (334)
